# AIZR(WBbt:0003957)

Organism: Caenorhabditis elegans
Source: WormEnrichr library Anatomic Associations WormBase 2018
Set type: genes associated with an anatomical structure

Genes (17):
- ntc-1 (Nematocin)
- gtr-1 (G_PROTEIN_RECEP_F1_2 domain-containing protein)
- mod-1 (Serotonin-gated chloride channel mod-1)
- cnb-1 (EF-hand domain-containing protein;Protein phosphatase 2B regulatory subunit cnb-1)
- eat-4 (Major facilitator superfamily (MFS) profile domain-containing protein;putative vesicular glutamate transporter eat-4)
- kin-29 (Serine/threonine-protein kinase kin-29)
- flp-22 (SPSAKWMRF-amide 3)
- cam-1 (Tyrosine-protein kinase receptor cam-1)
- lin-11 (Protein lin-11)
- npr-2 (G-protein coupled receptors family 1 profile domain-containing protein)
- tax-6 (Serine/threonine-protein phosphatase 2B catalytic subunit)
- acc-2 (Acetylcholine-gated chloride channel subunit acc-2)
- inx-19 (Innexin-19)
- pkc-1 (Protein kinase C;Protein kinase C-like 1B)
- kal-1 (WAP-type 'four-disulfide core)
- ser-2 (G-protein coupled receptors family 1 profile domain-containing protein;Tyramine receptor Ser-2)
- coel-1 (Tubulin-specific chaperone cofactor E-like protein)
